# posterior neural tube

Organism: Danio rerio
Source: FishEnrichr library Anatomy GeneRIF Predicted zscore
Set type: genes predicted for the term from their co-expression with genes already linked to it

Genes (39):
- cdon (cell adhesion associated, oncogene regulated)
- amotl2a (angiomotin like 2a)
- cemip2 (cell migration inducing hyaluronidase 2)
- frem3 (Fras1 related extracellular matrix 3)
- vangl2 (VANGL planar cell polarity protein 2)
- notch3 (notch receptor 3)
- neurog1 (neurogenin 1)
- boc (BOC cell adhesion associated, oncogene regulated)
- smarca4a (SWI/SNF related BAF chromatin remodeling complex subunit ATPase 4a)
- frem1b (Fras1 related extracellular matrix 1b)
- zbtb16a (zinc finger and BTB domain containing 16a)
- fgfr1a (fibroblast growth factor receptor 1a)
- sae1 (SUMO1 activating enzyme subunit 1)
- dld (deltaD)
- ptch2 (patched 2)
- hoxb1a (homeobox B1a)
- nr2e1 (nuclear receptor subfamily 2, group E, member 1)
- lamb1a (laminin subunit beta 1a)
- hoxd4a (homeobox D4a)
- fras1 (Fraser extracellular matrix complex subunit 1)
- ephb4a (eph receptor B4a)
- znf503 (zinc finger protein 503)
- sox9a (SRY-box transcription factor 9a)
- dla (deltaA)
- greb1 (growth regulating estrogen receptor binding 1)
- gli2b (GLI family zinc finger 2b)
- yap1 (Yes1 associated transcriptional regulator)
- chd7 (chromodomain helicase DNA binding protein 7)
- tbxta (T-box transcription factor Ta)
- gli1 (GLI family zinc finger 1)
- lama1 (laminin subunit alpha 1)
- sox11b (SRY-box transcription factor 11b)
- smo (smoothened, frizzled class receptor)
- cdh2 (cadherin 2, type 1, N-cadherin (neuronal))
- epha4a (eph receptor A4a)
- fbn3 (fibrillin 3)
- hmcn2 (hemicentin 2)
- wnt5b (wingless-type MMTV integration site family, member 5b)
- col4a6 (collagen, type IV, alpha 6)
